Organism: Homo sapiens
Source: Harmonizome dataset TargetScan Predicted Conserved microRNA Targets
Set type: microRNA
Association: target gene-microRNA associations predicted using conserved miRNA seed sequences
Measurement: association by computational motif search

Genes (1201):
KCNA4, SFRP1, CKAP4, FAM193B, NRK, EPB41L4A, ERICH3, KCNK2, GABRP, TRIM23, MMD, TNRC18, PSMA1, CCNK, TSC1, GATC, GALNT5, SLFN5, SUCO, NABP1, GORASP1, GCC2, RGPD4, RGPD8, PPARG,
CSRP2, GRB2, COG7, CDS1, CEP135, FAM217B, FAM133B, ADORA2B, GOLM1, EDRF1, PDK4, TMUB1, INPP1, AQP11, PLCL2, FBXO45, TMBIM6, ITSN2, DNAJC13, ZHX1, PTGDR, LPAR6, SEMA7A, KCTD8, HOXB8,
APPBP2, SSH1, ANKRD40, MTURN, SBF2, WSB1, PTGER3, REPS1, ZNF800, CRACDL, TXLNG, TFPI, SLC25A16, CTH, STYK1, PRKCB, BLTP1, FASTKD5, PELI2, HOXA10, SLC35F1, NCOA7, YWHAQ, ZNF80, CDH11,
CIPC, PALM2AKAP2, ABHD17C, ARFGEF1, ASAH1, LIMK1, CACNA2D3, NR2F6, NR2F2, CREB1, PARD6B, CA10, SFXN4, SFXN2, PLCH1, KCNJ1, DCUN1D4, CCDC149, MARCHF5, PDIA5, SLC16A10, KITLG, ZMAT3, NDUFS4, VIP,
PTCHD1, LIN28B, ZMYM4, PDS5B, HOXA13, NR5A2, ZC3H12D, RPGRIP1L, MATN3, DNAJC27, UAP1, NPEPPS, PSEN1, EYA1, MAP2K4, CAND1, LONRF1, PLK2, RPS6KA5, RGPD3, FBXW7, ASPH, CACNA1A, SRP19, HORMAD2,
EGFR, USP25, NETO1, SLC6A1, HINT3, CCNG1, SORL1, GCA, VAT1L, NEDD4, RSBN1L, GCNT2, BCL3, PAQR9, RAPGEF2, FLRT3, GNS, FCRL1, PDHX, RGS17, TMCC1, NEK6, CCNJ, SYNRG, DKK2,
GRM5, CDR2, BMP3, PNKD, GFPT2, FAM184A, SLC30A7, MTSS2, RCOR3, BBX, SHC4, NEURL4, TMPRSS7, ACTA2, SPRY2, PIP5K1B, SLC7A11, LPCAT1, TAPT1, GRIA4, TRAPPC8, GLTP, RELN, PKIA, HEG1,
COL21A1, PEDS1-UBE2V1, STAB2, B4GALT3, TOMM40L, PHB1, NECAP2, GOSR2, SNAP25, UBE2V1, CNN3, RIPOR2, BACE1, C1orf52, SIX1, SRL, MICAL3, OPA1, RGS6, PDPN, TXN2, WNK3, ISL1, KDM7A, INSR,
SPTLC2, PAIP2, MAP3K4, ABCA1, TLK2, PDE6D, RS1, FAM78A, TAB3, CNOT7, CYP39A1, PANK1, UNKL, AFF4, ABL2, POM121, SCAF11, ENDOU, FOXP2, MEPCE, NAP1L2, FZD3, MIR1915HG, RNF141, MSL1,
PDE8B, TAF5L, ANK2, COLQ, RALGAPA2, PAX9, CELF2, POM121C, ST14, STK39, NRP2, TCEANC2, CTCF, NREP, ZNF783, RREB1, BAG2, DISC1, GALNT7, ADAMTS10, HBEGF, SLC39A11, DLL4, VPS26B, MED14,
PNISR, NRBF2, ACVR1C, KPNB1, RCBTB1, CCN4, SIK1, HNF4G, BRSK1, RUNX1, RNF182, ARMC8, RPN1, RCAN2, FBXO10, BEX3, LDLR, SLITRK1, TET1, VASH2, EN2, GNG12, TCIM, DCP1A, GLRA2,
NXT2, EDEM3, ZBTB42, ATP6V1A, PTGFRN, HCN4, HAPLN1, BAK1, CSF1, GATA2, USP42, BTG2, IPMK, HOXA5, MBTD1, RARA, ADGRA3, SMAD9, PDGFRA, SLC24A4, PLXND1, GALNT3, MICU3, STAG1, OPHN1,
EMCN, UBE2NL, CDK18, NKTR, UBE2N, C11orf58, FGD6, MIER2, IRF4, NLN, PPP1CC, SATB2, BEND3, ITGA2, NR1D2, ZCCHC24, ERG, USF3, RUFY3, GRIK3, DDAH1, SESN2, VEGFC, RBPMS2, DTNA,
LBH, KMT2C, COLGALT2, E2F7, CDH5, CBFB, SRGAP2, LIFR, BEND7, ST6GALNAC3, DROSHA, SLC22A23, NIPAL4, KLF3, FAM222A, PLAA, SMAD5, SOWAHA, FRS3, CCDC28B, TMX1, PAPSS2, COMMD3-BMI1, RXRA, EFNB2,
RETREG3, CLCN5, PRKAA2, TRIM46, EIF5, FBLN5, PLPPR1, POGLUT1, BMI1, SMPD3, VAV3, FOXP4, YWHAB, SMIM17, CSRNP1, HNRNPF, NEK2, GRIA3, LYSMD3, GPAM, UBR5, KCTD4, OTX2, EYA4, RNF139,
EPB41, UNC13C, SOX11, SEMA6A, NFE2L2, ING5, TMEM170B, ARX, THRA, MAN2A1, CCM2, MAPK10, SLCO5A1, ATP5MC3, FBLN2, EML1, RO60, DCUN1D5, RYBP, ZZZ3, GSPT1, MYH10, DUSP5, FAM13A, ELFN2,
NKAIN1, ZFHX3, SLC6A17, NRARP, CLPP, XIAP, DIDO1, CACYBP, PLAG1, PDE3B, KHSRP, AFAP1, TTC39A, MIER3, SRSF1, MFSD2A, OAF, ID3, RNF144A, FOXN4, CPEB4, SPATA13, EEIG1, RGS1, NGFR,
ALG9, PRKX, B3GNT7, SEC24A, PDE3A, EHD3, FNBP1, TGOLN2, GSPT2, GDF6, SHROOM2, BEND4, MEIS2, NTN1, AKIRIN1, RAP1B, CABP1, TMSB10, AGO2, UBE2Q1, PAIP2B, DEPDC1B, TMEM9B, TMEM233, NEMP2,
NCOA5, CDYL, LAPTM4B, C19orf81, PAPPA, NEURL1B, MDFI, UQCC6, DENND5B, SUB1, GAREM1, POU2F3, STX16, PTCH1, SLC35F4, EEPD1, SFSWAP, TM2D3, EBF3, FOSB, LRATD2, UBR1, SS18L1, ZBTB34, PNRC2,
RGL2, HMGCR, HOXC6, PHLPP2, ADGRG6, PCNX1, ADCY6, RNF207, ABCB9, APBA2, FOXO1, AIDA, RBM12B, GRSF1, JMJD1C, PRPF19, RNF38, MAP2K7, ICOS, SLC16A1, MN1, LHFPL6, DOT1L, NKX3-1, INO80D,
C2CD2, CREBRF, PDPK1, CDC42BPB, PDK1, SLC35F3, ZFHX4, PPIF, CEMIP, GXYLT1, GNB4, GPR173, ARL4C, XPO1, ZFP36L1, UBE2F, EFNA2, ARF6, ST3GAL6, HIVEP2, MAGI3, GRAMD1C, ITGA5, CALM3, ADGRL2,
FBXL20, CHERP, SEC22A, DNAJB9, OSBPL11, ARHGEF26, BRPF3, PLPP3, PDZK1IP1, SELENON, CD2AP, RNGTT, LHX8, RELT, PKIB, MRPS14, MFHAS1, MARCKS, MET, JPH1, CASC3, PLEKHH2, KLHL29, SAV1, LFNG,
NOL4, TRIL, PPARA, SMOC2, NLK, PPM1H, ASB7, DLGAP3, CSDC2, TMTC2, GAB1, ABCA12, FGF14, HIC1, RAB20, RET, ATP11C, GOLGA1, WDR37, STAC, ARID2, DMXL2, CNOT1, SRGAP3, LSM12,
PHF13, FAM76B, EGR3, SRRM2, NEUROD4, TBC1D4, ATF3, LITAF, SH3BGRL2, RPN2, RSU1, DCX, TSLIG3A, EPOP, TFAP2B, ACLY, FZD4, EIF2S2, NPTX2, CBLB, ZNF106, SERP1, VBP1, GSE1, RESF1,
SLC35A3, NFIA, KRAS, APAF1, KIAA0513, ATXN10, PDE10A, INPP5J, LPL, NOVA1, MANEAL, RUVBL2, PRMT8, TAOK1, FRMD6, SYNJ1, ZBTB10, CCDC120, WBP1L, MAGI2, ZNF608, STMN2, BCAN, CHST1, NCOA1,
VAV2, DYNLL2, AMMECR1L, PLEKHH1, NCBP3, GFOD1, SGPP1, ENPEP, SLC6A6, RC3H1, ZNF579, SOCS6, HOXC11, TSPYL5, MAPT, AEBP2, EHF, TRERF1, GREM1, SGMS1, ANK1, SCAI, SP6, GRIN2D, TSC22D2,
WNT3A, DIPK1A, ADD3, CAPN7, C1GALT1, WDR7, H3-3B, ZFP36L2, SHB, ARRDC4, ADAMTSL1, TBR1, CAPN15, PRRG1, JAZF1, STIMATE, TLNRD1, ATP10B, NUP153, ABHD5, HOXB3, AMD1, ANKRD17, PDE7B, REPS2,
IGLON5, IER3, INSM2, ALDH4A1, RIT1, KLF12, HDX, ZBTB18, CCNT2, F3, GTF2I, SSX2IP, LYPD3, B4GALNT4, HMGCS1, MAP3K12, MAPK14, STRBP, NAPG, MARCHF1, QKI, RAB14, SUZ12, ARF3, CDK8,
FRYL, NFKBID, TEAD1, AP2B1, SPATA2, SLC24A2, BLTP3A, CALD1, POGLUT3, CACNB2, CYP1B1, IRS1, ADAMTS6, YES1, SZRD1, CDS2, ANKS1A, VPS37A, PPP6R3, NFX1, AGFG1, RNF8, UNC80, MAPKAPK3, MAN2A2,
COL11A2, ZNF385A, NHS, ZFP36, OSBPL10, CA12, CNTNAP2, BBC3, MTMR4, MYT1, PAN3, BTG1, NPTXR, CHKA, MATN1, ROR1, NAP1L3, NPAS3, MMP13, KAT2B, CHD7, SOX7, MBD2, UQCC1, SEPTIN11,
PLEKHA2, CHST2, TRIM2, FAM222B, CHRM1, JMY, A1CF, HYOU1, WWC1, GPD1L, WNK1, PIGZ, ANKIB1, USP45, ATRN, CCNA2, IL10, LIMK2, NCAM1, DNAAF9, C6orf120, MSN, PDXK, ADGRD1, NRIP2,
SERINC3, SNN, PISD, AK4, PLS1, AMPD2, ELMOD1, LEP, RASSF3, CSNK1D, SENP1, ATPAF1, PPP3R1, BAZ2B, MIGA2, CCDC71, TRABD2B, NAP1L5, TMEM123, BCL7A, PATZ1, ADD1, PDK3, KIAA0319L, STK10,
CBFA2T3, GK, SLC38A4, RALGPS1, ZNF280C, HIVEP3, STIM2, CDC14B, SLC25A25, ELL2, CCNYL1, ZFAND3, CDK14, NECAP1, SH3RF1, SYDE1, CREBL2, N4BP1, TNPO3, AGPS, KLF8, CAVIN2, ZKSCAN2, TBC1D8B, ENPP1,
PAK6, EID1, BCORL1, VCF1, ONECUT2, TRIM71, CDK5R1, FNDC3A, HYCC2, COA7, SPIDR, MITF, TMEM248, TOX, USP46, SARM1, CERS6, GALNT1, SLC49A4, SNAI1, OLFM3, CDH6, SLC6A4, EDAR, CSNK1G1,
KLHDC3, SMAD2, ECE2, SLC27A4, DCAF12, ERC2, SLC20A1, ZNF329, PLPPR5, CACNG2, NFASC, CHIC1, APC, FNDC4, PHC2, AGRN, USP31, SURF4, STX5, NR2C2, PLEKHJ1, CABLES2, BMPR1A, MAP3K14, COL5A1,
TMEM121B, NRAS, RASAL2, KDM4B, YPEL3, LSAMP, NRCAM, KIF3A, HOOK3, ACE, PXN, MOSMO, ANK3, UBE2K, UBE2W, NEO1, PRKCH, PRKCD, NSD2, SOS1, FBXO33, GSK3B, GPD1, STK32B, EPHB2,
SLC10A7, STX6, SUSD6, RAP2B, PLEKHA6, RLIM, CEP85L, CBX5, KLHL4, SLC5A3, NRXN1, EFNA3, TENT4A, PIK3CD, BCLAF1, AGGF1, KPNA3, PURA, TICAM2, IKZF2, ADAMTSL3, PRTG, MEF2C, VANGL2, NCALD,
SLC9A4, CPEB3, CTDSP2, G6PC3, AAK1, SLC12A2, ATP2B1, SEMA4F, CYTH1, CDIP1, ALDH1L2, CCNY, PPFIA2, SOX8, SEMA3B, AICDA, AMOTL2, NUP210, SV2A, AGPAT3, MOSPD3, RMND5A, EPB41L1, TMEM33, KBTBD8,
SHE, SMCR8, ADAMTS5, RBBP4, PRRC2C, SPTY2D1, TMED5, RPS6KB1, AMOTL1, ARHGEF6, RASGRF1, LONRF2, MED13, TNPO1, FZD7, AK2, MAPK8IP3, PTPN9, PRDM16, TMEM25, LOX, MAGT1, TBKBP1, KCNA7, KCNN3,
SBK1, ENC1, ANKRD12, SEMA6D, TBP, LZTS3, SCAMP3, NAV2, VAPB, KMT5B, PPME1, CD28, NF1, MNT, PPP4C, SAMD10, GIPC1, THRB, FBXO46, DVL2, EIF5A2, IFITM10, LARP4, TGFBR3, RAB11FIP1,
BHLHE41, STX1A, IKZF1, NAA15, DIRAS1, NEBL, GABRB3, RNF111, NCS1, SMCHD1, CNR1, DCC, CMTM4, LASP1, RUNDC3A, DYRK1A, ERI3, CCDC92, SHISAL1, ECE1, URGCP, GPD2, BLOC1S5, GJA5, BRWD3,
SIPA1L3, RASSF5, GZF1, PTPRO, KRR1, NCOA3, MOB1B, WASHC4, MED12L, SLC39A13, MDM4, SLC25A44, KLHL31, RAB11FIP2, CPD, AMPD3, FGF1, UBASH3B, RBM12, RBBP5, RAB3D, EDNRA, SNX18, DGKE, SP7,
DENND11, GNA13, RORA, PEAK1, ZNF827, FAM81A, TMEM266, ZBTB44, TMEM268, ELOA, ASIC1, PRR14L, SEC62, ZNF148, HIPK2, RIMS3, CDC25B, MAP1B, FLRT2, KIF21B, KBTBD11, NEXMIF, PRR3, OPN5, LPIN2,
LPIN1, TIA1, DCAF17, MYCBP, PKNOX2, ZRANB1, ZNF516, VANGL1, PEG10, SMAD4, ELMO1, MEGF9, E2F6, TET3, ZBTB39, CIT, STK40, SERTAD2, SOCS4, GATAD2A, KPNA6, HUNK, HYCC1, ARHGAP32, PRICKLE2,
LDLRAD4, CDC27, TGFBR1, ADCY3, ATRX, CA7, TNRC6B, PPM1E, ZNF609, ANTXR2, TARDBP, WIPF2, ZC3H12B, NFAT5, PCGF3, CRTC1, ARB2A, ITPKC, NXF1, TMEM87B, GFPT1, TRIM13, PTPRJ, LRP6, IGF1,
CXADR, CDR2L, FOXO3, LCOR, SERBP1, SORBS1, ADAM19, CAMK2D, RUNX1T1, LPGAT1, HIC2, HTT, CDK6, MYOCD, SLC1A2, NSD1, ST3GAL2, AFF3, ACVR2B, SCN3B, ORC4, FOXN3, SHANK3, ARPP19, WDTC1,
ARID1B, PGM2L1, BCL11A, YPEL2, OTULIN, PDP2, NAA50, LIN7C, UBFD1, FBXO32, PLAGL2, FBRSL1, BAHD1, DTX4, HMGB3, CALU, KCMF1, RIMS4, SP1, PGAP1, NAV1, SAMD4A, FAM120C, STRN, PPARGC1B,
NFIB, SYT2, MMP16, TRAF3, C1orf21, C11orf87, PITPNM2, PTPRT, METTL8, UBN2, SYT1, DCP2, RUBCN, DCAF7, PHF24, ENAH, DPY19L3, MVB12B, LIF, KIAA1549, ACVR2A, SREK1IP1, DNAJC3, MDGA1, SETD7,
CCDC85C

Gene set: hsa-miR-27a
Link: http://www.targetscan.org/cgi-bin/targetscan/vert_70/targetscan.cgi?mirg=hsa-miR-27a
